PD132480
Homo sapiens, Probes & Drugs

Targets (4):
- CYP2C9 (cytochrome P450 family 2 subfamily C member 9): biochemical pActivity 5.4
- CYP2D6 (cytochrome P450 family 2 subfamily D member 6 (gene/pseudogene)): biochemical pActivity 5.2
- CYP2C19 (cytochrome P450 family 2 subfamily C member 19): biochemical pActivity 5.4
- CYP1A2 (cytochrome P450 family 1 subfamily A member 2): biochemical pActivity 4.4
